Organism: Mus musculus
Source: MSigDB 2026.2.Mm, GO biological process

Members (58):
Abat, Abcb1a, Abcb1b, Abcc1, Abl2, Abtb3, Agtr2, Apoe, Atp1a2, Atxn3, Bloc1s6, Brinp1, Brinp3, Chl1, Chrd, Chrna4, Comt, Crbn, Crh, Crhr1, Dcaf11, Dlg4, Dpp4, Drd4, Fmr1,
Gabrb3, Gad1, Gip, Grn, Hspa12a, Htr1a, Itga3, Jph3, Kcnq2, Kmt2a, Lmo3, Lrrk2, Lrrtm1, Lsamp, Minar2, Myg1, Naglu, Ndp, Nlgn2, Nog, Ntsr2, Penk, Prkce, Ptpn5, Shank2,
Shank3, Slc1a1, Slc4a10, Slc4a7, Tnr, Tuba1a, Ube3a, Vps13a

Gene set: GOBP_EXPLORATION_BEHAVIOR
exploration behavior
Exact source: GO:0035640
